Organism: Homo sapiens
Source: HGNC gene groups

Members (2):
- ERN1
- ERN2

Gene group: Endoplasmic reticulum to nucleus signaling family (ERN)
ERN1 and ERN2 are paralogs encoding proteins with a similar overall structure, containing a luminal sensor domain, a transmembrane and juxtamembrane domain and cytoplasmic enzymatic kinase and endonuclease domains. ERN1 functions as a ubiquitous ER stress sensor and mediator of the unfolded protein response. The function of ERN2 is less clear but its expression is restricted to epithelial cells lining mucosal surfaces, such as the respiratory and gastrointestinal tracts, suggesting a role in mucosal homeostasis. References: PMID:34075183.
Identifier: HGNC group 3563
